s100a8a9
Homo sapiens, Harmonizome dataset GeneRIF Biological Term Annotations

Set type: biological term
Association: gene-biological term associations from literature-supported statements describing functions of genes
Measurement: association by literature curation

Genes (11):
MAPK14, AGER, HRAS, HMGB1, CYBB, HIF1A, IL6, PLA2G6, S100A8, S100A9, IL2RA
